Gene set: regulation of adipose tissue development
Species: Homo sapiens
Database: Harmonizome dataset GO Biological Process Annotations 2025
Link: http://amigo.geneontology.org/amigo/term/GO:1904177
Set type: biological process
Association: gene-biological process associations from curated gene annotations
Measurement: association by literature curation

Genes (12):
KLF7, LPL, NCOA1, NCOA2, PARP1, PLAAT3, PPARG, PRKAA1, SIRT1, SORL1, SPI1, TRPM4
